Organism: Rattus norvegicus
Source: Rat Genome Database disease ontology annotations
Evidence codes: ISO sequence orthology

Genes annotated directly (1):
- Crybb1 (crystallin, beta B1): ISO from CTD; ISO from OMIM; ISO from ClinVar PMID:28492532

Disease: cataract 17 multiple types
A cataract that has material basis in heterozygous or homozygous mutation in the beta-B1 crystallin gene (CRYBB1) on chromosome 22q12.
Identifier: DOID:0110270
Synonyms: CATARACT 17; CATARACT 17, MULTIPLE TYPES, WITH OR WITHOUT MICROCORNEA; Cataract, Congenital Nuclear, Autosomal Recessive 3; CATCN3; CRYBB1-RELATED DISORDER; CTRCT17
Parent terms: is a autosomal dominant disease; is a autosomal recessive disease; is a cataract; is a Hereditary Eye Diseases
